Organism: Homo sapiens
Source: Enrichr library UK Biobank GWAS v1
Set type: genes mapped to variants associated with a trait
Resource: https://www.ukbiobank.ac.uk/tag/gwas/

Genes (47):
- EPHA3 (EPH receptor A3)
- CDH9 (cadherin 9)
- MUC22 (mucin 22)
- BLTP1 (bridge-like lipid transfer protein family member 1)
- UBXN2A (UBX domain protein 2A)
- DRD2 (dopamine receptor D2)
- RERE (arginine-glutamic acid dipeptide repeats)
- CRHR1 (corticotropin releasing hormone receptor 1)
- ARFGAP2 (ARF GTPase activating protein 2)
- NCOR1 (nuclear receptor corepressor 1)
- ITPKB (inositol-trisphosphate 3-kinase B)
- BLK (BLK proto-oncogene, Src family tyrosine kinase)
- ELAVL2 (ELAV like RNA binding protein 2)
- AGBL2 (AGBL carboxypeptidase 2)
- RABGAP1L (RAB GTPase activating protein 1 like)
- R3HDM2 (R3H domain containing 2)
- KANSL1 (KAT8 regulatory NSL complex subunit 1)
- NSF (N-ethylmaleimide sensitive factor, vesicle fusing ATPase)
- MST1R (macrophage stimulating 1 receptor)
- TMEM131 (transmembrane protein 131)
- SORCS3 (sortilin related VPS10 domain containing receptor 3)
- ADORA2A (adenosine A2a receptor)
- TRIM27 (tripartite motif containing 27)
- RPP21 (ribonuclease P subunit p21)
- TCF4 (transcription factor 4)
- CLDN23 (claudin 23)
- ATF6B (activating transcription factor 6 beta)
- TMEM106B (transmembrane protein 106B)
- XKR6 (XK related 6)
- BMAL1 (basic helix-loop-helix ARNT like 1)
- LINGO1 (leucine rich repeat and Ig domain containing 1)
- STAG1 (STAG1 cohesin complex component)
- VRK2 (VRK serine/threonine kinase 2)
- NCAM1 (neural cell adhesion molecule 1)
- CTTNBP2 (cortactin binding protein 2)
- GLIS3 (GLIS family zinc finger 3)
- DCC (DCC netrin 1 receptor)
- MCU (mitochondrial calcium uniporter)
- ZKSCAN3 (zinc finger with KRAB and SCAN domains 3)
- ACVR2A (activin A receptor type 2A)
- ARPP21 (cAMP regulated phosphoprotein 21)
- CELF4 (CUGBP Elav-like family member 4)
- OR2H2 (olfactory receptor family 2 subfamily H member 2)
- PAFAH1B1 (platelet activating factor acetylhydrolase 1b regulatory subunit 1)
- MSRA (methionine sulfoxide reductase A)
- LSAMP (limbic system associated membrane protein)
- KLHDC8B (kelch domain containing 8B)

Gene set: Miserableness 1930
